# foregut visceral muscle primordium

Organism: Drosophila melanogaster
Source: FlyBase phenotype annotations (phenotypic class, or the anatomical structure affected)

A(n) primordium that develops into some foregut visceral muscle fiber.

Genes whose perturbation gives this phenotype (1):
- tin (tinman): tin<EC40> PMID:11959822

Identifier: FBbt:00005500
Parent terms: is a developing embryonic structure; is a primordium
